# ncRNA metabolic process (GO:0034660)

Organism: Caenorhabditis elegans
Source: WormEnrichr library GO Biological Process AutoRIF
Set type: genes linked to the term through PubMed papers that mention both

Genes (28):
- lin-28 (Protein lin-28)
- hbl-1 (C2H2-type domain-containing protein;Hunchback-like protein)
- daf-16 (Forkhead box protein O)
- nsy-1 (Mitogen-activated protein kinase kinase kinase nsy-1;mitogen-activated protein kinase kinase kinase)
- glo-1 (Ras-related protein Rab)
- age-1 (Phosphatidylinositol 3-kinase age-1)
- acn-1 (Inactive angiotensin-converting enzyme-related protein)
- ctl-3 (Catalase)
- akt-1 (Serine/threonine-protein kinase akt-1)
- fath-1 (Fatty acid 2-hydroxylase)
- bli-1 (Cuticle collagen bli-1)
- mrpl-36 (Ribosomal protein)
- apl-1 (Amyloid-beta-like protein)
- pld-1 (Phospholipase)
- apm-3 (MHD domain-containing protein)
- atf-7 (Transcription factor atf-7)
- glb-1 (Globin-like protein)
- bed-3 (Zinc finger BED domain-containing protein 3)
- daf-2 (Insulin-like receptor subunit beta;Protein kinase domain-containing protein;receptor protein-tyrosine kinase)
- sod-3 (Superoxide dismutase)
- mtl-1 (Metallothionein-1)
- acr-19 (AcetylCholine Receptor)
- glh-1 (ATP-dependent RNA helicase glh-1)
- skn-1 (BZIP domain-containing protein;Protein skinhead-1)
- glo-4 (X-linked retinitis pigmentosa GTPase regulator homolog)
- lin-41 (Protein lin-41)
- sek-1 (Dual specificity mitogen-activated protein kinase kinase sek-1)
- fust-1 (RNA-binding protein FUS)
